GRN-related frontotemporal dementia
Homo sapiens, DisGeNET, all sources

UMLS: C3811918
Class: Disease or Syndrome

Score 0.1 to 0.3 (6):
FUS, GRN, MAPT, TARDBP, TMEM106B, C9orf72

Score below 0.1, mostly text-mined (106):
SQSTM1, APOE, CHMP2B, SOD1, KHDRBS1, TREM2, GTF2H1, NUP62, UBQLN2, DCTN4, CSF2, IGFALS, LAMC2, ATXN2, SNCA, TAF15, LRRK2, HNRNPA1, NEFL, PCBP2, PFN1, PTBP1, RBM8A, OPTN, SRRM2,
RBMS3, PNO1, MAK16, FOXP2, ADM, APP, BAG1, BDNF, RUNX1T1, CDC42, CDR1, AKR1C4, CSE1L, CST3, EWSR1, GGT1, HCRT, MSMB, NOS3, PDK1, PHB1, PIN1, PPA1, PRNP, PSPN,
PSAP, PSEN1, PSEN2, PSPH, REG1A, RREB1, RRM2, CCL2, CCL8, MAP2K4, SLC6A3, SLPI, SNCB, SNCG, STXBP3, TRN-GTT2-1, UBE2V1, VCP, VEGFA, VSNL1, CDC7, INA, ARHGEF2, MATR3, G3BP1,
RIDA, SIGMAR1, CTCF, FNDC3A, ATG4B, ZNF629, DISC1, TBK1, UBAP1, DCUN1D1, SEPTIN11, ZNF253, PRMT8, RETN, SLC2A4RG, LSM2, ZNF436, RBM45, BPIFA2, ZNF569, HNRNPA3, ZNF763, KIF24, PEDS1, PEDS1-UBE2V1,
GGTLC5P, HNRNPA1P10, MIR590, GGTLC3, GGT2P, GGTLC4P
